Organism: Mus musculus
Source: Alliance of Genome Resources curated wild-type expression
Aspect: anatomical structure

Genes expressed here (35):
- Ar (androgen receptor): (TS28, northern) PMID:8119140
- Axin2 (axin 2): (TS28, RNA in situ)
- Cd24a (CD24a antigen): (TS28, RNA in situ)
- Cdh1 (cadherin 1): (TS28, RNA in situ)
- Dnmt1 (DNA methyltransferase 1): (TS28, RNA in situ)
- Dnmt3b (DNA methyltransferase 3B): (TS28, RNA in situ)
- Hoxa13 (homeobox A13): (TS28, RT-PCR) PMID:10210434
- Kdm1a (lysine (K)-specific demethylase 1A): (TS28, RNA in situ)
- Lef1 (lymphoid enhancer binding factor 1): (TS28, RNA in situ)
- Lrp5 (low density lipoprotein receptor-related protein 5): (TS28, RNA in situ)
- Mki67 (antigen identified by monoclonal antibody Ki 67): (TS28, immunohistochemistry) PMID:21624358
- Myc (Myc proto-oncogene, bHLH transcription factor): (TS28, northern) PMID:8119140
- Nkx3-1 (NK3 homeobox 1): (TS28, RNA in situ)
- Plat (plasminogen activator, tissue): (TS28, northern) PMID:8119140
- Plau (plasminogen activator, urokinase): (TS28, northern) PMID:8119140
- Rspo1 (R-spondin 1): (TS28, RNA in situ)
- Rspo3 (R-spondin 3): (TS28, RNA in situ)
- Rspo4 (R-spondin 4): (TS28, RNA in situ)
- Sprr1a (small proline-rich protein 1A): (TS28, RNA in situ)
- Srd5a2 (steroid 5 alpha-reductase 2): (TS28, RNA in situ)
- Tgfb1 (transforming growth factor, beta 1): (TS28, northern) PMID:8119140
- Tgfb2 (transforming growth factor, beta 2): (TS28, northern) PMID:8119140
- Tgfb3 (transforming growth factor, beta 3): (TS28, northern) PMID:8119140
- Tmprss2 (transmembrane protease, serine 2): (TS28, RT-PCR) PMID:16428450
- Wif1 (Wnt inhibitory factor 1): (TS28, RNA in situ)
- Wnt10a (WNT family member 10A): (TS28, RNA in situ)
- Wnt10b (WNT family member 10B): (TS28, RNA in situ)
- Wnt2b (wingless-type MMTV integration siteWNT): (TS28, RNA in situ)
- Wnt3a (WNT family member 3A): (TS28, RNA in situ)
- Wnt4 (WNT family member 4): (TS28, RNA in situ)
- Wnt5a (WNT family member 5A): (TS28, RNA in situ)
- Wnt5b (WNT family member 5B): (TS28, RNA in situ)
- Wnt6 (WNT family member 6): (TS28, RNA in situ)
- Wnt7b (WNT family member 7B): (TS28, RNA in situ)
- Wnt9a (WNT family member 9A): (TS28, RNA in situ)

Further genes annotated to more specific terms (5):
Acta2 Krt14 Lmo4 Trp63 Tspo

Structure: dorsal prostate gland
The dorsal prostate gland (dprgl) (TS:28). Prostate glands are subdivided into four bilaterally symmetrical regions (known as lobes in the human); anterior, dorsal, lateral and ventral prostate gland. The regions have different morphology and gene expression profiles which are specified during development via both common and region-specific genetic pathways. The 3D anatomy of the prostate gland is extremely complex.
Identifier: EMAPA:29808
Parent terms: is a prostate gland lobe; part of prostate gland; part of prostate gland dorsolateral lobe
Child terms with annotated genes: dorsal prostatic epithelium (24); dorsal prostatic interstitium (11)
